GOBP_ALTERNATIVE_MRNA_SPLICING_VIA_SPLICEOSOME
Homo sapiens, MSigDB 2026.2.Hs, GO biological process

alternative mRNA splicing, via spliceosome

Exact source: GO:0000380

Members (86):
SRSF12 NOVA2 CELF3 RBM8A RBM4B RBPMS2 BCLAF3 SMU1 RBM25 RBM14 RBM15B SRSF3 SRSF4 DDX17 RSRC1 NOVA1 SRSF1 DYRK1A RBM47 CELF1 NCBP2 SRSF6 RBPMS RBMY1A1 STRAP
RBM11 RBFOX2 RBFOX1 SRRM4 PQBP1 SCNM1 RBFOX3 ARGLU1 NSRP1 TRA2B KHDRBS1 RBM24 RBMX SLU7 RBM17 BANP CELF4 THRAP3 NCBP1 CELF6 HNRNPU PTBP1 ARB2A SAP18 SRSF5
WTAP DDX5 RNPS1 MAGOH FMR1 SRSF10 KHDRBS2 REST DHX9 SFPQ RBM5 SRSF9 SFSWAP SRSF7 RBM20 CELF2 SRSF8 TIAL1 CDK13 RBM15 KHDRBS3 RBM7 HNRNPL HNRNPUL2 PUF60
CELF5 HNRNPUL1 HNRNPA1 RBM4 YTHDC1 CLASRP ZBTB7A THUMPD2 HNRNPM SRSF2 TIA1
